GO term: metalloendopeptidase inhibitor activity
Species: Danio rerio
Database: Gene Ontology annotations
Description: Binds to and stops, prevents or reduces the activity of metalloendopeptidases, enzymes that catalyze the hydrolysis of nonterminal peptide bonds in a polypeptide chain and contain a chelated metal ion at their active sites which is essential to their catalytic activity.
Identifier: GO:0008191
Parent terms: is a endopeptidase inhibitor activity
Aspect: molecular function
Evidence codes: IBA biological aspect of ancestor; IEA electronic annotation; ISS sequence or structural similarity

Genes annotated directly (6):
- lxn (latexin): enables, IEA
- reck (reversion-inducing-cysteine-rich protein with kazal motifs): enables, IEA; ISS
- timp2b (TIMP metallopeptidase inhibitor 2b): enables, IEA
- timp4.1 (TIMP metallopeptidase inhibitor 4, tandem duplicate 1): enables, IEA
- timp4.2 (TIMP metallopeptidase inhibitor 4, tandem duplicate 2): enables, IEA; IBA
- timp4.3 (TIMP metallopeptidase inhibitor 4, tandem duplicate 3): enables, IEA; IBA
